kidney (part 4 of 5)
Rattus norvegicus, TISSUES (Jensen lab), experiments channel; confidence from 1 to 5

1: One of a pair of vertebrate organs situated in the body cavity near the spinal column that excrete waste products of metabolism, in humans are bean-shaped organs about 4 1/2 inches (11 1/2 centimeters) long lying behind the peritoneum in a mass of fatty tissue, and consist chiefly of nephrons by which urine is secreted, collected, and discharged into a main cavity whence it is conveyed by the ureter to the bladder. 2: Any of various excretory organs of invertebrate animals.

Identifier: BTO:0000671
Parent terms: is a excretory gland; is a viscus; part of urinary tract; part of urinary system
Aspect: BrendaTissueOBO

Genes annotated directly: confidence 2, Array; MIT | confidence 3, BodyMap, continued:
- Pttg1ip (PTTG1 interacting protein)
- Aldh2 (aldehyde dehydrogenase 2 family member)
- Pdzk1ip1 (PDZK1 interacting protein 1)
- Rpl18 (ribosomal protein L18)
- Acox1 (acyl-CoA oxidase 1)
- Hsd17b4 (hydroxysteroid (17-beta) dehydrogenase 4)
- Calr (calreticulin)
- Uba52 (ubiquitin A-52 residue ribosomal protein fusion product 1)
- Idh1 (isocitrate dehydrogenase (NADP(+)) 1)
- Pck1 (phosphoenolpyruvate carboxykinase 1)
- Akr1c3l1 (aldo-keto reductase family 1 member C3-like 1)
- Dab2 (DAB adaptor protein 2)
- Sdc4 (syndecan 4)
- Mgst3 (microsomal glutathione S-transferase 3)
- Ca2 (carbonic anhydrase 2)
- Rpl14 (ribosomal protein L14)
- Eef2 (eukaryotic translation elongation factor 2)
- Slc12a1 (solute carrier family 12 member 1)
- Apom (apolipoprotein M)
- Pdzk1 (PDZ domain containing 1)
- Calm1 (calmodulin 1)
- Plau (plasminogen activator, urokinase)
- Rplp0 (ribosomal protein lateral stalk subunit P0)
- App (amyloid beta precursor protein)
- Cltc (clathrin heavy chain)
- Kyat1 (kynurenine aminotransferase 1)
- Atp5mc2 (ATP synthase membrane subunit c locus 2)
- Amacr (alpha-methylacyl-CoA racemase)
- Dnase1 (deoxyribonuclease 1)
- Sord (sorbitol dehydrogenase)
- Hspa5 (heat shock protein family A (Hsp70) member 5)
- Gabarap (GABA type A receptor-associated protein)
- Atp5mc1 (ATP synthase membrane subunit c locus 1)
- G6pc1 (glucose-6-phosphatase catalytic subunit 1)
- Apmap (adipocyte plasma membrane associated protein)
- Slc22a6 (solute carrier family 22 member 6)
- P4hb (prolyl 4-hydroxylase subunit beta)
- Eif4a2 (eukaryotic translation initiation factor 4A2)
- Mat2a (methionine adenosyltransferase 2A)
- Dpp4 (dipeptidylpeptidase 4)
- Aldh1a1 (aldehyde dehydrogenase 1 family, member A1)
- Atp5pd (ATP synthase peripheral stalk subunit d)
- Kcnj16 (potassium inwardly-rectifying channel, subfamily J, member 16)
- Mep1a (meprin A subunit alpha)
- Khk (ketohexokinase)
- Hibadh (3-hydroxyisobutyrate dehydrogenase)
- Lamp2 (lysosome associated membrane protein 2)
- Slc25a4 (solute carrier family 25 member 4)
- Slc27a2 (solute carrier family 27 member 2)
- Slc6a18 (solute carrier family 6 member 18)
- Acadm (acyl-CoA dehydrogenase medium chain)
- Apoe (apolipoprotein E)
- Ndufb2 (NADH:ubiquinone oxidoreductase subunit B2)
- Ugt2b35 (UDP glucuronosyltransferase 2 family, polypeptide B35)
- Cdh16 (cadherin 16)
- Srsf5 (serine and arginine rich splicing factor 5)
- Spp1 (secreted phosphoprotein 1)
- Tst (thiosulfate sulfurtransferase)
- Cd63 (Cd63 molecule)
- Cyp2e1 (cytochrome P450, family 2, subfamily e, polypeptide 1)
- Ctsd (cathepsin D)

Genes annotated directly: confidence 1, Array; BodyMap; 1 more (566):
Pin1, Cltb, Tnfsf13, Apba3, Esm1, Cox8b, Lims1, Vcf1, Ylpm1, Arl6ip4, Pde2a, Plekho1, Nfib, Tnrc6b, Ap1s1, Ptprc, Papss2, Gosr1, Nup98, Map2k1, Ruvbl1, Cpe, Slco2a1, Gyg1, Cdk18,
Hacd3, Nfyc, Dlg1, Bloc1s2, Smn1, Lgals3, Cibar1, Pnpla3, Casp2, Samd4b, Eif2b4, Minpp1, Ifrd1, Prkar2b, Fabp5, Plec, Fn1, Slc30a4, Boc, Jtb, Timp1, Rnaseh2a, S100a4, Hmga1, Sart3,
Foxk2, Map3k12, Npepps, Akap8, Slc19a1, Anapc4, Ube2g2, Aldh3a2, Pdlim1, Pygb, Tmem79, Pdp1, Ntf3, Ptpn1, Nae1, Plekhm2, Yif1a, Phax, Ing4, Krt19, Rpap2, Eif4ebp1, Synj1, Sh2b1, Ddx50,
Ino80e, Cdk13, Eif4e2, Dhx36, Phactr4, Mms19, Maoa, Imp3, Nup88, Vegfb, Rbl2, Nfia, Pigf, Zftraf1, Pet100, Cdk16, Pip4p1, Hgs, Cdipt, Chn2, Pip5k1c, Casp1, H2ax, Ubr1, Btg2,
Rpa3, Ubac2, Adgrl1, Prkcd, Idi1, Dhrs7b, Vps26a, Mrpl44, Ppil3, Tom1l2, Itga7, Aagab, Camk2d, Stx8, Ndrg4, Dennd3, Ercc1, Pou3f3, Eva1a, Gramd4, Alg10, Champ1, Galt, Phrf1, Kifc3,
Prnp, Sds, Sirpa, Sirt2, Ctss, Strn4, Kras, Chordc1, Dynlt1, Psmb9, Camk1, Mrpl24, Xtbd1, Dbnl, Ptpn6, Dus1l, Ptpn23, Txnrd2, Pacs1, Rab33b, Exoc3, Arhgap1, Mecr, Pros1, Klhdc3,
Atp13a1, Mrpl45, Gon7, Jun, Nup62, Srpk2, B3galt5, Vps33b, Hras, Timm10b, Ppt2, Rad23a, Mapk6, Mycbp2, Gfer, Kiaa0040, Thy1, Mrpl40, Id1, Dapk2, Polr3k, Cd1d1, Sorbs2, Sox13, Impa2,
Nfkb1, Mtfr1, Phf20, Dpp3, Tbk1, Lamb2, Kdr, Chkb, Cyp27a1, Ehmt2, Mlst8, Prim1, Hmgcr, Ccdc124, Nfix, Gipc1, Tcp11l2, Arl6ip6, Tmod2, Pts, Ywhag, Mrps11, Smad2, Eif2b1, Dgkz,
Kxd1, Tjp1, Pggt1b, Bdh1, Ppid, Eif2b3, Zmym3, Rraga, Apeh, Grb2, Rcn2, Bcar1, Atg16l1, Gng10, Chka, C4h2orf68, Mbl1, Igbp1, Ndufaf3, Dhfr, Svil, Zmym4, Cpt2, Slc35a1, Abcb6,
Ccnd3, Dctn1, C1qb, Sh3kbp1, Hdhd2, Dusp1, Cidea, Blmh, Ift25, Stard8, Trim3, Tent4a, Fam135a, Med6, Ergic1, Arrb2, Ppp3r1, Wdr74, Arl3, Mtor, Mtmr10, Taf6, Cnnm4, Zfp354a, Prmt1,
Rabep2, Rbck1, Jag1, Nek7, Zfp326, Eftud2, Znrf1, Mgat2, Pmp22, Dis3l2, Polr3a, Ppp1r16b, Lgals3bp, Ptk2b, Prkacb, Pcsk6, Mfge8, Ptprn, Cd47, Nktr, Slc25a17, Zc3h4, Nup153, Tmem214, Tmem69,
Nf1, Cdk5rap3, Gsk3b, Ppox, Tmem47, Prmt7, Cxxc5, Ptpro, Bicd2, Sart1, Nenf, Akap12, Fam241b, Gucy1b1, Akap1, Ddx46, Snx4, Arfrp1, Rab4b, Rfx5, Apoc3, Bet1l, Plcl1, Ccl2, Eaf1,
Nras, Prr13, Dpep1, Cds1, Parp1, Nr2f2, Acat2, Il4r, Ciao1, Coro1a, Pfdn2, Hspb6, Dgka, Mras, Tpst2, Stat2, Smc4, Fgfr4, Timm29, Endod1, Cpt1b, Ece1, Ankfy1, Pold3, Dmac2,
Ptgs1, Pex6, Aimp2, Mgat1, Hs6st1, Msh2, Csnk1d, Tbce, Pcbp4, Mrpl38, Timp2, Sigmar1, Capza1, Tars1, Col5a2, Sos1, St3gal2, Ddx21, Fryl, Foxn3, Isoc2b, Lztr1, Azin1, Gpd2, Ccdc141,
Asnsd1, Ndrg3, Hnrnpd, Krtcap2, Pdcl, Ric8a, Stard3, Dglucy, Sik2, Nfyb, Evl, Dtd1, Vat1, Crem, Azgp1, Map2k5, Mapk9, Trappc10, Gpam, Aqr, Bmp4, Mybbp1a, Mapkapk3, Irf7, Dock9,
Pde4b, Ssbp1, Mx2, Jup, Ppp1r12a, Bag6, Stx5, Prps2, Dapk3, Gphn, Eloc, Cby1, Cyth2, Eif2ak3, Dnaaf9, Pdap1, Vamp2, Trappc6b, Fga, RT1-S3, Serinc5, Dcaf6, Scarb1, Deaf1, Hivep2,
Hk1, Pitpnb, Nup58, Farsa, Rb1, Brap, Parp2, Fbxo38, Fxyd1, Tatdn2, Thra, Plod3, Klc1, Slc23a3, Ppp3ca, F2, Coq3, Hnf1a, KACB_RAT, Il15, Ltbp1, Gtf3c1, Proc, Slc12a2, Pfkp,
Hmgcs1, C9h2orf69, Abi2, Polb, Rfc4, Prkce, Dact2, Eif2ak2, Fhip2b, Ocln, Tgfbr3, Svbp, Msmo1, Ppp5c, Tpd52l2, Cd44, Cyp2d4, Rnpep, Dnm2, Pisd, Cfd, Rabep1, Icam1, Nectin1, Xrcc5,
C8h15orf61, Ift46, Cops8, Gsk3a, Mfsd12, Adgrl2, Dnajb1, Btg3, Hikeshi, Uqcc4, Nqo1, Rgcc, Arfgap1, Vezf1, Sys1, Oxnad1, Entpd2, Ptpmt1, Sfxn3, Sirt7, Supv3l1, Pcsk7, Sipa1l1, S100g, Ptpra,
Prpsap2, Gnpat, Usf1, Dgat1, Slc12a4, Pex14, Dusp6, Enpp3, Enpp2, Pkn1, Hsf1, Eif2b5, Cbfb, Cavin3, Chd2, Phldb1, Plrg1, Atp6v0a1, Dcakd, Cdk17, Fxyd4, Spry1, Igf1r, Ythdc1, Scn1b,
Anp32a, Agt, Acot7, Ggcx, Ccnl1, Grk6, Fer, Edem3, Rilpl2, Tesc, Ankib1, Hax1, Casp3, Krt18, Crip2, Clrn3, Pi4kb, Pfkfb2, Stk38, Top1, Aif1, Homer1, Ppif, Mdm2, Nolc1,
Rcn3, Vhl, Muc1, Pea15, Nphp1, Efemp1, Ppp1r21, Pawr, Cpsf4, Tubg1, Dpm2, Pex2, Ppp1r36, Tmem126b, Gucy1a1, Prkcz, Bin1, Higd1a, Alcam, Ube2a, Fam32a, Tango2, Cyp4f6, Wdr31, Tbc1d23,
Pcolce, Rara, Trim8, Neurl3, Nat1, Vps4a, Casr, Macroh2a1, Ccndbp1, Apbb1, Ptpn2, Slc6a20a, Mta1, Abcc9, Tmpo, Hmgb2

Genes annotated directly: confidence 0, BodyMap; MIT (1469):
Rad9b, Slc4a8, Thbs4, Fbxl8, Cldn11, P2ry1, Ccl20, Cntrob, Trmt13, Prdm15, Kif20a, Ano1, Adam12, Tram2, Ttc16, Tle6, Slc26a7, Mcmdc2, Gli3, Abcb11, Cpeb1, Mst1, Scube2, Mthfd2, Syt11,
Fancf, Orc6, Pcdhga8, Cysrt1, Zfp473, Armcx2, Tpcn2, Slc26a2, Wdr76, Rbm12b, Spetex2b, Nlgn2, Gsta3l1, Brca2, Pspn, Tspan15, Map3k1, Dok1, Zc3h12d, Ralyl, Sema3a, LOC102555635, Arhgap23, Pik3c2b, Cytl1,
Spire2, Rn50_13_0801.2, Sult1c3, Liph, Zfat, Dzip1, Cd3d, M0R7P6_RAT, Prdm10, Neb, Vash2, Tsga10ip, Disc1, Tead4, Eno4, Primpol, Letm2, Cxcr6, Spata6l, Vgll3, Cep170, Rsph3, Upp2, Adam23, Exoc3l1,
Plcd1, Amer1, Dsc2, Nrxn1, Trpm4, Capn6, Col14a1, Tgm3, Tmem35b, Tmem232, Rnf24, Irag1, Rasef, Irak3, Slc41a2, Eya2, Eeig2, Gfra4, Ripk2, Col16a1, Abcc10, Sptssb, Kcp, Atad5, Micall2,
Ccdc77, Slc9a7, Adss1, Usp49, Il10ra, Ubap1l, Efcc1, Efs, Kcnrg, Zfp521, Elf4, Pald1, Arhgef19, Extl2, Mob3c, Cacna1h, Rasd1, Il20ra, Sync, Rps6ka6, Ccdc74a, Trpc3, Def6, Plekhg6, Hcn3,
Birc3, Cfap70, Prg4, Ankrd13d, Cadm3, Rnasel, Pde8b, Fgf10, Tbkbp1, Zfp668, Sncaip, Adamtsl5, Slc39a4, Ccdc167, Oas2, Mthfd1l, Hpse2, Arhgap30, Thsd7a, Slamf8, Zfp385b, Usp13, Clec5a, Map9, Tmem100,
Zbtb12, Kif22, Crb2, Unc79, Lipt2, Itgb3, Ddx25, Ccn4, Mctp1, Prtfdc1, Ttpa, Fhdc1, Klhl41, Slc7a6, Uvssa, Tlcd3a, Neil2, Gata6, Tasp1, Osbp2, Rundc3b, Pacrgl, Zpbp, Snx20, Lcp2,
Glipr2, Pik3r6, Lrrc20, Zfp551, Slit3, Dpysl3, Fam20a, Mttp, Ror1, Rpl10l, D3ZUD1_RAT, Atxn7l2, Il16, Ttll7, Nxpe1, Tex14, Epha7, Gimap8, Defb9, Elac1, Spata17, Adamts15, Sulf1, Unc5c, Gna15,
Zfp458, Thsd1, Fam110d, Itgbl1, Tmem119, Klhl17, Smpd5, Ppp1r42, Bdkrb2, Pitpnm3, Sapcd1, Fat4, Chek2, Spef1, Apold1, Nlrc4, Hyal3, Slamf9, Pbx4, Fbxo5, Slc35d2, Hycc1, Trim45, Nhlrc1, Pcdhga11,
Nectin4, Slc4a3, LOC102547954, Il12rb1, Lcat, Dmbt1, Xkr8, Ctsw, Amigo2, Srms, Creb3l3, Lsm11, Atp1a4, Otub2, Znf431l4, F1LX92_RAT, Wdr4, Ptprcap, Shisa2, Doc2g, P3h4, Lrrc51, Cbr3, Gxylt2, Lin9,
Tubb3, Armcx5, Traf1, Clcf1, Slc26a6, Zbtb16, Ovol2, Tsks, Arl11, Epsti1, Or51e1, Kif20b, Art3, Cdkn1a, Ppm1j, Tle1, Fam228b, Asb1, Lef1, Slc6a4, Tlr2, Usp26, Tnfaip3, Nat14, Sema4c,
Dnaaf19, Tipin, Tmprss9, Zfp872, Ago4, Mfsd13b, Hnrnph3, Gfod1, Rn50_1_2682.1, Sh3bgr, Ccrl2, Ncapg2, Lrrc25, D4A3A5_RAT, Pclaf, Heyl, Lrrc75a, Med26, Mrc1, Art4, Wdr38, Tfap4, Wdcp, Exosc8, Rims2,
Cd46, Cntnap4, Angptl1, Ust, Glycam1, Klhl6, Poli, Iglc1, C2cd4d, Fcgr2b, Ltc4s, Cd7, Cmpk2, Ms4a6a, Aldh3b1, Neu3, Lmln, Sack1b, Siglecf, Rhoh, LOC257650, Epm2a, Mical1, Pus7, Pcdhga1,
Zfp90, Zfp780b, Nkx1-2, Zbtb7c, Trpc6, Aox4, Tox3, Nckap5, Ager, Lekr1, Rbp7, Rad54l, Slc26a8, Pkd2l2, Ripply3, Rbl1, Ryr1, Atl1, Xrcc3, Lpcat2, Was, Kif26b, Mad2l1, Mnda, Mmp17,
Robo1, Zfp667, Cdca7l, Ulk4, Mettl21a, Ccdc120, Clstn2, F1LVK8_RAT, Fitm1, Pcdhb19, Lipt1, Zscan2, Dennd2a, Slx4ip, Pcdhga7, Asb5, Engase, Csrnp3, Slain1, C5h1orf159, Armcx4, Haspin, Ccdc68, Polh, Pcdhgb6,
Vrk2, Alpk1, Tceanc, Kctd11, Syt9, Cfap96, Ndufa3-ps3, Adamtsl3, Grpr, Tmem81, Oas1b, Lrrc8c, Rccd1, Zcchc10, Cd276, Inpp5d, Egflam, Trmt44, Stard6, Nsun6, Nfatc4, Prr5l, Tma16, Syt13, Il15ra,
Dusp10, Rn50_X_0663.2, RT1-Db2, C10h17orf100, Ppp2r3b, Mmp19, Tasl, Srgap1, Slc35e4, Ccdc160, Myom2, Mpzl3, Hck, Antxr1, Vxn, Zfp862, Naip6, Mrnip, Slc7a4, Hist1h2ah, Rxfp2, Eaf2, Col11a2, Iqub, Tldc2,
Plpp7, Tmem198b, Pgf, Septin6, Stk36, Nudt15, Syne4-2, Il2rb, Xkr6, Knop1, Mettl24, Lair1, Pilrb1l3, Paqr8, Dennd2c, Aim2, Serpinb6b, Adora1, Sspn, Cetn4, Zmiz2, Ankrd16, Irs3, Fes, Wdfy4,
Fam110c, Rhbdl1, Panx1, Gmnn, Fam174b, Exph5, P2ry6, Adcy4, Dchs1, Bora, Gpr63, Depdc1b, Pced1b, Vav1, Lonrf3, Ankrd6, Wnt2b, Sult5a1, Lcn12, Sytl4, St8sia4, Tert, Msl3l2, Gpr88, E2f2,
Rgs9bp, Grk4, Lins1, Zpbp2, Zfp28, Msr1, Shbg, Galnt13, Tspoap1, Cabp4, Chit1, Cbx8, Sgca, Airim, Dpep2, Plag1, Ipcef1, Npff, Hjv, Phospho1, Apln, Pla2g4b, Spock1, Cyb5rl, Layn,
Cd180, Ntaq1, Kank4, Fam227b, A0A1W2Q6M9_RAT, Cenpo, Tpx2, Hlx, Havcr1, Slc22a28, Zfp316, Ybx2, Slc43a1, Rsph10b, Fat3, Mcm8, Cage1, Lypd1, Lrrc56, Xkr5, S100a9, M0R4Y7_RAT, Fgf12, Mustn1, Gbp6,
Rspo1, Phka2, Tlr8, Pcdhgb8, Nrros, D3ZN57_RAT, Klhdc1, Hp, Cby3, Rad54l2, Hk3, Spata1, Akna, Rad18, Nexmif, Dnai4, Vtn, Mest, Tspyl5, Pcdhga2, RT1-DOb, Tnfrsf11a, Slc46a3, Hvcn1, Amz1,
Areg, Colgalt2, Olfr1442, Klra1, C3ar1, Cep41, Grhl2, Hsd17b7, Sox5, C8h19orf38, Zfp174, Prkg2, Ednra, Sall3, Mb, Tnnt3, Mall, Zfp964, Rrm2l1, Six4, Atoh8, Ncf4, Brme1, Gpr65, Zfp367,
Mcm3, Mkrn3, Epcip, Themis2, Itih1, Atp10b, Sacs, Zbtb25, Nkd1, Cmklr1, Nobox, Coch, Ccdc122, Ogfod1, Cd72, Nradd, Cap2, Olfm4, Adrb1, Tedc2, Cyct, Npy1r, Rnf32, Ankfn1, Dbil5,
Zfp39, Calcr, Slc2a6, Zfp879, Ssmem1, Ncr2l1, Samsn1, Kcnj5, Itgb1bp2, Zgrf1, Lrrn3, Fgf11, Igf2bp2, Ccdc15, Cfap126, D3ZLR0_RAT, Pcdhgb7, Fyb1, Klhdc8b, Fam169a, Gfpt2, Neu2, Siral2, Eqtn, Zranb3,
LOC103691310, Tigd3, Rundc3a, Ifit1bl, Ssc4d, Nlrc3, Cd83, Cdkl2, B3gnt8, F1LTG5_RAT, Hspb3, Hspb7, Ngf, Kbtbd8, Nsmf, Rgs18, Pcdh18, Zfp658, Tamalin, Mss51, Plcd4, Chst3, Pramef8, Tlr6, Kiaa1107,
Zfp128, Hcar1, Lat, Gng2, Cybrd1, Zfand4, Ceacam18, Dnajb3, Nek11, Eif5a2, Rbm46, Srxn1, Akr1c13, Sytl5, Klhl29, Cdkn3, Zfp839, Vtcn1, St8sia1, Slc17a9, Cdyl2, Fscn2, Cnr2, Vash1, Fam161b,
LOC102556096, Kpna2l1, C6, Mbnl3, M0R5F0_RAT, Zfp112, Adgrg6, Klf7, Cntn1, Ccdc102a, Ppm1e, Spag8, Ackr4, Helq, Zfp9-2, Syn3, Chn1, Nemp1, Zfp438, Fyb2, Cdin1, Prdm9, Pi16, Filip1, Rnf222,
Snap91, Hsd3b3, Lck, Nrarp, Nol4l, Rtl4, Ppp1r14c, Mfsd4b, Shroom1, Avpr1a, Drc9, Spns3, Enc1, C19h16orf46, Ppp1r3b, Gdf11, Calhm2, Actg2, Tmc5, Traf3ip3, Rps12l4, Mef2b, Ccno, Zfp382, Alpk3,
Mrgprb3l, Matk, Mllt11, Ubxn11, Sox7, Rapgefl1, Spag1, Taf1c, Card14, Zfp696, Tcea2, Trpv2, Tspo2, Zbp1, Rgs12, C1h10orf143, Pvr, Rbm43, Cemip, Gpr171, Gbp1, Zbtb49, C4b, Oasl, Zfp366,
Tafa5, Rnf122, Nek5, Aspm, Mtnap1, Slc41a3, Enox2, Zmat4, Tifab, Zfp286a, Eif4e3, Gins4, M0RCN8_RAT, Tgif2, Catsper2, Crkl, Mlana, Tnfaip6, Helz2, Prf1, Racgap1, Snapc4, Trpm2, Kcnip3, Trim17,
RT1-DOa, Zfp764, Osbpl10, Tmsb15b2, Bach2, Slc35g2, Klhl23, Myoz1, Dmd, Kif27, Myrip, Cracd, Haghl, Cimip5, Aspn, Hspa1a, Slc4a10, Plekhh2, Maob, Spdl1, Rasal3, C6h14orf180, Ripor3, Smoc1, D4A9C8_RAT,
Hjurp, D3ZX87_RAT, Samhd1, Mcph1, Il4i1, Fry, Cfap68, Thnsl1, Znf354b, Tbxa2r, Sh2b2, Ubtd2, Cyren, Cep76, Ano9, Serf1, Kncn, Tmtc2, Pappa2, Tube1, Rfx3, Fbp2, Tifa, Plekha4, Zim1,
Ammecr1, Rn50_13_0839.5, Gdpd5, Cfap53, Aurkc, LOC103691261, Kctd12b, Zfhx3, Arhgef25, Tnni2, Jmjd4, Rwdd2a, P2rx1, Gpr37, Rps6kl1, Mtbp, C1h16orf54, Rnf39, Bmp15, Otog, Zfp9, Evi2b, Alpk2, Ttc28, Gsg1,
Lig1, Gnb4, Enox1, D4ADN7_RAT, Dapp1, Tnnt2, Hoxc5, Slc16a3, Cyp4f17, Grem2, Masp1, Jaml, Mroh6, Apol9a, Barx2, Hpx, Cct6b, Nek3, Tmem86b, Trpm3, Snx32, Cpne8, Fgfbp3, Tent5a, Fign,
Ccl4, Syce1l, Gstcd, Irag2, Itgax, Socs1, Pcdh7, Pclo, Nusap1, Eml6, Zfp354c, Tmem26, Zfp385d, Pcdhga6, Rad51c, C8h11orf65, Fgd2, Kiaa0825, Gpr31, Cnn1, Cdon, Socs3, Tgfbr3l, Rergl, Hhat,
Fbxo16, 2700097O09Rikl, Opn3, Abca8, Dnase1l2, Syce1, Gins3, Vwa5al1, Exoc3l4, Rab30, Rftn2, Spata25, Tbc1d12, Wdr90, Prss55, Sfxn2, Hoxc4, Serpine1, Adamts12, Rbm48, Angptl4, Eya4, Mutyh, Hsd17b13, Lamb3,
Ablim2, Ttll9, D4AE02_RAT, Nap1l5, Zdhhc14, Fanca, Stab1, Adamts6, Chrnb1, Prelid3a, D3ZMU9_RAT, Hecw2, Pdilt, Snx31, Unc13d, Dpf3, Exog, Ksr1, Pde1b, Lrrc4, Sspo, Tnnc2, Pik3ip1, Mettl2a, Gemin7,
Arhgap39, Cntln, Crb1, Ncapg, Unc13a, Smyd4, Nphp4, Procr, Zcchc3, LOC102556410, Raver2, Gpatch4, Atad2, Donson, Sgtb, Zbtb3, Prkab2, Zfp300, Cep126, Nfil3, C2, Pnma2, Lypd6, Tagap, Tnfaip8l3,
Mis18bp1, Scrn1, Pofut3, Satb1, Fgf7, Foxd1, Shq1, Arhgef37, Reln, Ankrd1, C3h15orf62, LOC684762-3, Tnfsf13b, Ears2, Arhgap6, Zfp449, Sytl1, Ikzf1, Bahcc1, Atf3, Sit1, Coil, Klc3, Obi1, Tiam2,
Izumo4, Rgs1, Tiam1, Postn, Amhr2, Pmaip1, Aifm3, Zkscan7, Gli4, Fstl3, F1M520_RAT, Sec22c, Hey2, Dact1, Tex15, Mettl4, Zscan18, Tex30, Plch1, Ak5, Unc5d, Trim15, Rn50_X_0691.2, Dorip1, Ppidl1,
Cep97, Chrne, Zfp653, Edn1, Plcd3, Pstpip1, Gbp5, Ccl27, Nav1, Folr2, Anxa9, Tll1, Zfp764l1, Arg1, Lyl1, Lat2, Mapk10, Zfp40, Slc4a5, Emc9, Stox2, Nfkbiz, Tcf23, Qtrt1, Rnf144a,
Napb, Tspan17, Tnfrsf26, Trmo, Sntb1, Pcdhga4, Nkg7, M0R5W5_RAT, Flacc1, Lrtm2, Flvcr1, Chst1, Dhrs2l1, Fgfbp1, Dll4, Odad4, Entpd7, Arrdc2, Lpcat1, Pik3cg, Cd84, Rn50_X_0714.1, Cep135, F7ETL6_RAT, Cpxm1,
Dck, Aff3, Gnal, Intu, Vstm2a, En2, Tlr1, Slc7a2, RT1-T24-1, Podxl2, Cilp, Sctr, Wdr86, Garin5a, C12h12orf76, Atrip, Twist1, D3ZGW6_RAT, Baat, Fgr, Mcm9, Lacc1, Zfr2, Pcdhgb5, Pdgfrl,
Xcl1, Chsy1, Usp35, Ppm1l, Gfod2, Pcdh19, Ppm1m, Triqk, Xrcc2, Mfap2, Zfp780b-ps1, Tnfsf15, C5ar2, Cplane2, Gpr34, Gnb1l, Timeless, Arid5a, Adcy7, Gpr135, Ccdc71l, Plxna4, Bche, Rab27b, Dscc1,
Nrm, Lrrtm3, Nlrp3, Klhdc9, P2ry10, Entpd6, Trerf1, Itgb3bp, Esyt3, Cyp21a1, Adamts8, Tbc1d10c, Hsh2d, Fbxl18, Plin1, Dok3, Defb11, Adam19, Ebi3, Ccm2l, Dennd1c, Cxcl9, Qrich2, D4A242_RAT, Asb15,
Zfp455, Tm4sf20, Chst14, Ccr5, Plaur, Ces2b, Sgsm1, Zc3hav1l, Clec4a, Nrip2, Mctp2, Zmynd10, Cd300le, Abcb9, Lrrn1, Fam217a, Zfp41, Zswim9, Ifit1, Pde3a, Apbb1ip, Ecscr, Rasa4, Klk1c6, Wdr27,
Lect2, Gjc1, Oacyl, Cks1b, Drc8, Rec114, Dtna, Poc1a, Zbtb8a, Fbxo10, Pknox2, Nphp3, Osbpl6, Ccn3, Sting1, Abi3bp, Csgalnact2, Foxs1, Siglece, Itpripl1, B3galt6, Rinl, Nxpe3, Ikzf2, Mthfsd,
Zfp707, Meis3, Tmem200b, Mtcl1, Alkbh4, Cd40, Stk26, Tp53rkb, Myh9-2, Lsm6, Il21r, Rbak, Smpdl3b, Klrg2, Mamdc2, Sirt4, A0A096MKG0_RAT, Cd2, Stra6l, Plin5, Hbegf, Ankrd13b, Abo, Slc35g1, Prp2l1,
Pram1, Dnhd1, Cd200r1, Gls2, Npas2, Eid2b, Wnt4, Prrg1, Msln, Ticam2, Kif7, Adat2, Abca16, Plek2, Eef1akmt3, Fut4, Ctse, Rps10l1-2, Tmem8b, Stambpl1, Atp8a2, Ston2, Stap1, Mical2, Pold1,
Lrg1, C1h10orf88, Tubb6, Tlr7, Arhgap20, C11h21orf91, Fut9, Coxfa4l3, C13h2orf76, Ppil6, Piezo2, Hs3st3b1, Tspan2, Oas1a, Sgip1, Zc3h12a, Lrriq3, Ypel1, Serpini1, Csmd1, Klhl4, Rab36, Emilin2, Nemp2, Ccdc125,
Mis18a, Cdcp1, Fam221a, Pus7l, Itm2a, Il7, Golga3, Ccdc14, Kif26a, Ripor2, Hmcn1, Arid3b, Fzd7, P2ry13, Tal1, Mki67, Rasgrp2, Synpo2, Palb2, Zfp69, Slc26a10, Btbd19, Sycp3l1, Gem, Prss36,
Afg2b, Rfx6, Thumpd2, Tmem229b, S1pr2, Il17rb, Tnfrsf4, Adcy3, Tead3, Ccdc61, Tmeff1, Naif1, Kctd14, Myo1f, Trarg1, Pcdhga10, G2e3, Fmn1, Il1rn, Sgcd, Rem2, Tppp, D4A5L9_RAT, Wdhd1, Pparg,
Ushbp1, Caps2, Serac1, Dkk3, Dsel, Prx, Fam227a, Cd274, Unc93a, Magi2, Igflr1, Sash3, Gen1, Extl1, Hexim2, Atp2c2, Dclk2, Lbp, Ttc21a, Sema3e, Naf1, Zwilch, Arhgef38, Cfap100, Eya1,
Zfp867, Rps12l1, Pcp4l1, Kcns3, Bicdl2, Trpm1, Acot5, Urb2, Hdac9, Pde10a, Wfikkn1, Stbd1, Trem3, Prdm11, Pdlim3, Gpr162, Arhgap11a, Pstpip2, Csrnp2, Srpx, Ccdc112, Tdp1, Abca5, Pcdhgb4, Lrrc27,
Cyp39a1, Vegfc, Fkbp10, Zfp605l1, Mocos, Ccna2, Ankrd53, Zfp57, B4galt4, Abtb3, Nlrc5, Tnik, Lurap1, Ptpn22, Tekt1, Pcgf6, Sox15, Kif1a, Dipk1b, Dux4, Alox12, C18h18orf54, C2h4orf46, Kng1, Faap24,
Dok2, B3galt2, Dnaaf8, RT1-S2, Mefv, Gimap7, Angptl3, Slc46a1, Socs2, Hr, Gdf1, Mbd4, Gins1, Tmem267, Fbxo15, Wdr25, Zfp956, Tuba8, Synj2, Ly6g6e, Klhl26, Suv39h2, Cspg4, LOC684762-2, H2ac21,
Rasal1, Tppp3, Tbc1d30, Ccdc106, Tmem138, Adamts7, Fanci, Dusp14, Dusp4, Acap1, Aoc3, Spc25, C15h8orf58, Cd8a, Lamc2, Marchf1, Msantd3, Nfam1, Runx1, Hoxd3, Dusp2, Zfp78, Fam110b, Tspy26, Mthfd1-ps1,
Tmem220, Pgm2l1, Gk5, Ppp1r3c, Blm, Ptges3l, Usp18, Rhobtb3, Thbs2, Gltpd2, Atp6v1g2, Lrrc71, Setmar, Fcrl2, Edaradd, Ttc22, Ciita, Bicd1, Mok

Genes annotated directly: confidence 1, Array | confidence 2, BodyMap; MIT (62):
Acaa1a Acadvl Adk Ak2 Anxa4 Ap2a2 Arpc4 Atp6v1b2 Blvra C19h19orf53 Ca5b Cbs Cluh Cyb5b Dnaja3 Enpp6 Fam162a Galm Gas6 Gchfr Gosr2 Got1 Gprc5c Gps1 Gsr
Gstt1 Hnf1b Kif12 Krt8 Ldhd Mpst Mydgf Pim3 Pitpna Prkar1a Psma4 Psmc3 Psmd2 Ptbp1 Rab7a Rbp1 Rhoa Rhoc Rpl30 Sdc2 Serping1 Slc22a5 Slc25a23 Snrpb Sod2
Sostdc1 Sptan1 Sqstm1 St13 Syngr2 Tkfc Tmem183a Tmem59 Tpm4 Tuba4a Tubb4b Ugt1a1

Genes annotated directly: confidence 0, Array | confidence 1, BodyMap; MIT (389):
Acvrl1, Ccnc, Arrdc1, Slc2a4, Ppip5k2, Npr1, Dgcr6, Capg, Khdrbs1, Fst, Hyal2, Fgf9, Irs2, Cdc42ep3, Vps45, Ola1, Diablo, Asgr1, Ptpn3, Ddx39a, Unc50, Fyn, Celf2, Kdm3a, Per2,
Tfrc, Slfn2, Uaca, Ncaph2, Kank2, Sdc3, Cars2, Tmem218, Cntnap1, Fgfr2, Atosb, Prkab1, Fra10ac1, Pigl, Sts, Bak1, Abcc6, Tbc1d2b, Ctsk, Ptgfrn, Gcgr, Ssrp1, Ifnar1, Ube2j2, Leo1,
Notch1, Rasa2, Cnp, Zhx2, Slc15a4, Gucy1b2, Cmss1, Prdm2, Gorasp1, Igfbp6, Zfp426, Lgals9, Acvr2a, Vamp5, Slbp, Tfpi, Cyp1a1, Acot2, Fgfr1, Pctp, Trim32, Mrto4, Psip1, Polg2, Mios,
Hacl1, Gpc1, Prkch, Skic2, Nxt1, Pld2, Pdzd11, Nbl1, Tns2, Cspp1, Med25, Stx4, Vcam1, Rhno1, Htt, Cipc, Eif2d, Rala, Mgmt, Rab4a, Emc8, Grb10, Pdpn, Ubtf, Guca2a,
Adprh, Tle4, Ints13, Ehd4, Pias2, Nup54, Nkapd1, Mlh1, Manea, Ptgr1, Nr3c2, Yipf3, Ranbp3, Slc20a2, Rab8b, Aggf1, Arl2, Nubpl, Hsd3b7, Tubgcp4, Cdk5, Tbp, Usp37, Pfkl, Cnksr3,
Anapc16, Tlcd1, Oma1, Vav2, Pdlim5, Alas2, Slc15a1, Smad1, Zfp148, Coro7-2, Gtf2b, Ppig, Cdc42bpb, Gne, Cldn7, Man1a1, B4galt6, Creb1, Map4k4, Mvk, Serpine2, Bcl2l2, Mfsd6, Atp9a, Med13l,
Klf10, Bet1, Bud13, Hpcal1, Trpv1, Arf2, Nthl1, Apol3l1, Nudt6, Amigo1, Clip2, E2f5, Stat5a, Pdgfa, Kalrn, Egfl7, Zc3hc1, Ap4s1, Slc27a1, Nkiras2, Max, Prkd3, Spa17, Fance, Gmpr,
St3gal5, Cdc42bpa, Vcan, Glmn, Junb, Myrf, Rabgap1l, Ampd3, Hgf, Pias3, Helz, Dusp5, Arnt2, Ap3m1, RT1-M3-1, Phaf1, Mx1, Alkbh2, Ap3m2, Pla2g6, Crcp, Stambp, Map2k6, Mapre1, Npr2,
Rps6kb1, Ets1, Slc12a7, Kcnk1, Lrch4, Lysmd4, Ptgr3, Fez2, Wasl, Irgq, Slc25a26, Ppp1r15a, Xylt2, Arih2, Txnl4b, Crispld2, Apc, Zcchc8, Nsf, Arl4a, Adar, Kit, Lyn, Tpm2, Tjp2,
Guca2b, Cyp24a1, Ak1, Dpy19l1, Anxa3, Rnmt, Mllt10, Ube2q2, Cgrrf1, Sptlc1, Cep104, Nr1d1, Kctd20, Spop, Dnmt1, Atp2b4, Scaf8, Igfals, Tmem120a, Shb, C1qc, Hip1, Lxn, Neo1, Cfp,
Cdh2, Ate1, Tcf21, Ddr2, Efna1, Akr1c14, Atf2, Fkbp1b, Safb, Pde6d, Pik3r2, Naga, Crppa, Plcb3, Zfp775, Gnb5, Tlcd5, Bacc1, Rab12, Atg13, Sqle, Ccdc88c, Fbxo30, Ifngr1, C3,
Arnt, Kitlg, Cd200, Mtrf1l, Ube2e3, Smc3, Smim12, Inpp4a, Scfd2, Metrnl, Zfp180, Dnm1, Tsc2, Csnk1g2, Pex11a, Agtpbp1, Gtf2f2, Tp53, Cbfa2t2, Naa15, Zfp386, Rrbp1, Bid, Scaf4, Cadps2,
Pdhx, Tmem53, Thop1, Vps39, C7h8orf33, Chd6, Slc29a1, Serpinb9, Synpo, Ptprm, Rab13, Cenatac, Sparcl1, Il1rap, Zfp692, Med4, Eed, Pnn, Sh3gl2, Slc22a7, Ctps2, Cgref1, Septin8, Mpdz, R3hcc1,
Plaa, Rassf5, Syt17, Vamp1, Slc16a6, Rbmx, Psen2, Zfp111, Fam216a, Mpzl1, Mrps14, Madd, Kcnj12, Zbtb38, Tcf4, Pde4d, Ddit3, Ptger3, Pdcd2, Syngr1, Ahr, Plscr3, Vwf, Ncs1, Med1,
Nup50, Prim2, Rbm10, Klf6, Nme6, Klhl22, Crlf2, Fhip2a, Atxn3, Rassf2, Gbp2, Zeb1, Adprs, Cptp, Kcnk5, Eif2b2, Srgn, Pak1, Dpysl2, Kif13a, Gpalpp1, Limk2, Ugt8, Sh2b3, Hes1,
Thbd, Rfc1, Pfkfb3, Camlg, Lrp3, Slc6a13, Erbb4, Rev1, Arhgef7, Grk2, Bok, Kctd15, Cd53, S1pr1

Genes annotated directly: confidence 3, Array; BodyMap | confidence 2, MIT (79):
- Cyp2c23 (cytochrome P450, family 2, subfamily c, polypeptide 23)
- Cat (catalase)
- Slc13a3 (solute carrier family 13 member 3)
- Cst3 (cystatin C)
- Rpl18a (ribosomal protein L18A)
- B2m (beta-2 microglobulin)
- Ctsl (cathepsin L)
- Akr7a3 (aldo-keto reductase family 7 member A3)
- Eif4g2 (eukaryotic translation initiation factor 4, gamma 2)
- Psap (prosaposin)
- Hpd (4-hydroxyphenylpyruvate dioxygenase)
- Nme2 (NME/NM23 nucleoside diphosphate kinase 2)
- Bsg (basigin)
- Coxfa4 (cytochrome c oxidase associated subunit FA4)
- Rpsa (ribosomal protein SA)
- Rps5 (ribosomal protein S5)
- Akr7a2 (aldo-keto reductase family 7, member A2)
- Rpl19 (ribosomal protein L19)
- Acy1 (aminoacylase 1)
- Atp5po (ATP synthase peripheral stalk subunit OSCP)
- Rps15 (ribosomal protein S15)
- Ndufa6 (NADH:ubiquinone oxidoreductase subunit A6)
- Etfa (electron transfer flavoprotein subunit alpha)
- Rpl4 (ribosomal protein L4)
- Ndufb9 (NADH:ubiquinone oxidoreductase subunit B9)
- Gpx1 (glutathione peroxidase 1)
- Comt (catechol-O-methyltransferase)
- Mpc1 (mitochondrial pyruvate carrier 1)
- Cox4i1 (cytochrome c oxidase subunit 4i1)
- Calb1 (calbindin 1)
- Gapdh (glyceraldehyde-3-phosphate dehydrogenase)
- Rpl27 (ribosomal protein L27)
- Lrpap1 (LDL receptor related protein associated protein 1)
- Fbp1 (fructose-bisphosphatase 1)
- Slc25a5 (solute carrier family 25 member 5)
- Hsp90b1 (heat shock protein 90 beta family member 1)
- Itm2b (integral membrane protein 2B)
- Oaz1 (ornithine decarboxylase antizyme 1)
- Gclm (glutamate cysteine ligase, modifier subunit)
- Rpl35 (ribosomal protein L35)
- Cltrn (collectrin, amino acid transport regulator)
- Canx (calnexin)
- Rpl13a (ribosomal protein L13A)
- Hsp90ab1 (heat shock protein 90 alpha family class B member 1)
- Hspd1 (heat shock protein family D (Hsp60) member 1)
- Aqp1 (aquaporin 1)
- Eno1 (enolase 1)
- Tmsb4x (thymosin beta 4, X-linked)
- Gsta1 (glutathione S-transferase alpha 1)
- Rps11 (ribosomal protein S11)
- Ass1 (argininosuccinate synthase 1)
- Rps3 (ribosomal protein S3)
- Pah (phenylalanine hydroxylase)
- Ptma (prothymosin alpha)
- Ggt1 (gamma-glutamyltransferase 1)
- Defb1 (defensin beta 1)
- Mdh1 (malate dehydrogenase 1)
- Cyb5a (cytochrome b5 type A)
- Pebp1 (phosphatidylethanolamine binding protein 1)
- Ak4 (adenylate kinase 4)
- Gsta4 (glutathione S-transferase alpha 4)
- Gatm (glycine amidinotransferase)
- Ldhb (lactate dehydrogenase B)
- Spint2 (serine peptidase inhibitor, Kunitz type, 2)
- Cd74 (CD74 molecule)
- Rpl32 (ribosomal protein L32)
- Fmo1 (flavin containing dimethylaniline monoxygenase 1)
- Cox5a (cytochrome c oxidase subunit 5A)
- Uqcrfs1 (ubiquinol-cytochrome c reductase, Rieske iron-sulfur polypeptide 1)
- Idh2 (isocitrate dehydrogenase (NADP(+)) 2)
- Rpl23 (ribosomal protein L23)
- Fah (fumarylacetoacetate hydrolase)
- Ndufb8 (NADH:ubiquinone oxidoreductase subunit B8)
- Prdx1 (peroxiredoxin 1)
- Rpl5 (ribosomal protein L5)
- Rpl24 (ribosomal protein L24)
- Agxt2 (alanine-glyoxylate aminotransferase 2)
- Rpl3 (ribosomal protein L3)
- Cox5b (cytochrome c oxidase subunit 5B)

Genes annotated directly: confidence 2, Array | confidence 1, BodyMap; MIT (75):
Adh4, Agrn, Akr1c12, Bad, Becn1, Cabin1, Ciao2b, Cpsf7, Cript, Cx3cl1, Cyp51, Dhcr7, Dhx9, Dnaja4, Eif5b, F2r, Fdps, Flot1, Flot2, Fmc1, Gnb2, Gnl3, Gnptg, Higd2a, Hmbs,
Hsd17b8, Hspb1, Hsph1, Ifitm3, Igf1, Igfbp2, Ilkap, Irf1, Litaf, LOC102555086, Loxl1, Lta4h, Mapt, Marcks, Mpv17l, Ndrg2, Plaat3, Plpp2, Pmepa1, Pnpo, Pnrc1, Polr2f, Ppm1b, Ppp2r2a, Psmd11,
Ptov1, Pxn, Rab28, Ralb, Ralbp1, Rhob, Rpl6-ps1, Rsad2, Sec31a, Slc2a1, Slc2a5, Slc4a2, Spr, Srsf11, Stk39, Sult1a1, Sult1b1, Tmigd1, Tor1aip1, Tpp2, Tspo, Ucp1, Ucp2, Uqcc2, Ybx3

Genes annotated directly: confidence 2, BodyMap; MIT (333):
Pnp, Mrps21, Rps10, Pyroxd2, Rpl12, Amn, Ndufa13, Atp11a, Cct6a, Actn4, Atp6v1g1, Slc22a12, Kiaa1191, Poldip2, Calm3, Ndufa11, Ehd1, Eef1b2, Tmem14c, Isca1, Dctn2, Tgm2, Hsd17b11, Fam20c, Raly,
Commd3, Plekhb2, Cib1, Tmem174, Ndufa2, Qprt, Trmt112, Gpc4, Coa3, Mccc1, Rpl37a-ps1, Slc38a3, Glod5, Hes6, Acss2, Dpp7, Mrpl17, Lrp10, Tstd1, Rab1a, Anapc13, Sucla2, Mlec, Hsbp1, H3f3a,
Clic1, Scand1, Kif1c, Eif6, Cd99, Degs1, Retsat, Slc7a9, Marchf2, Ubl5, Asrgl1, Ush1c, Xylb, Sumo2, Pabpc1, Crat, C10h5orf15, Serpinf2, Mrpl34, Cdkl1, Adipor1, Osgin1, Smdt1, Bdh2, Nat8f3
